Organism: Candida albicans SC5314
Source: Gene Ontology annotations
Aspect: molecular function
Evidence codes: IBA biological aspect of ancestor

Genes annotated directly (1):
- CAALFM_C105400CA (uncharacterized protein): enables, IBA

GO term: translation release factor activity, codon nonspecific
A translation release factor that is not specific to particular codons; binds to guanine nucleotides.
Identifier: GO:0016150
Parent terms: is a translation release factor activity
